Beta oxidation of myristoyl-CoA to lauroyl-CoA
Homo sapiens, miEAA, miRPathDB Reactome mature

microRNAs (1):
- hsa-miR-124-3p
